Organism: Homo sapiens
Source: Enrichr library Rare Diseases AutoRIF ARCHS4 Predictions
Set type: genes associated with a disease
Resource: https://amp.pharm.mssm.edu/geneshot/

Genes (200):
A2M, ACSS3, ADAMTS7, ADCY6, ADGRA3, ADGRL2, AFDN, AJUBA, ALDH4A1, AMBP, AMOTL1, APLP2, ARHGAP28, ARL5B, ARSL, ASAP3, ASGR1, BRPF3, C4A, C5, CACHD1, CBX2, CCKBR, CCNG1, CDH2,
CEMIP2, CER1, CFI, CGNL1, CHD7, CLCN5, COL18A1, COL21A1, COL27A1, COL2A1, COL4A5, COL4A6, COL5A2, COL8A2, COLEC12, CTNNB1, CTNND1, CYP26A1, DAG1, DCHS1, DENND2B, DHCR7, DIPK2A, DOCK1, EDA,
EFNB2, EPB41L2, EPHB4, F2, FBN3, FERMT2, FGF17, FGFR1, FGFR2, FGFR4, FIGNL2, FLRT3, FMO5, FNDC3B, FOXC1, FRAS1, FREM1, FREM2, FZD2, FZD4, FZD7, G6PC1, GATA4, GATA5, GATA6,
GLDC, GOLGA2P7, GPC3, GPC4, GPC6, GPT2, GREB1L, GSC, HMGA2, HS6ST1, HYAL2, IGDCC3, IGF2BP1, IGF2BP2, IGFBP2, ISYNA1, ITGA9, ITIH2, ITIH3, JUN, KDELR1, KDM3B, KLF15, LAMB1, LAMB2,
LAPTM4B, LEFTY2, LGR4, LGR5, LIFR, LRIG3, LRP5, LRP6, LRRC3, LRRN1, MACROH2A2, MDK, MEGF8, MEST, MFAP2, MGARP, MMP15, MPDZ, MPZL1, MST1, MST1P2, MYH10, MYORG, NECTIN2, NEO1,
NID1, NINL, NONO, NPEPPS, NPPB, NR5A1, NTN1, NXN, NYNRIN, OBSL1, P3H2, PLEKHA5, PLEKHA7, PLEKHA8, PODXL, POR, PROC, PRRC2B, PRSS35, PRTG, PTK7, PTPRG, PTPRM, PTPRS, QPRT,
RAB17, RCOR2, REEP6, RERE, RHOBTB3, ROR2, SALL1, SCAP, SCARB1, SDK2, SELENOP, SEMA4G, SEMA6A, SERPINA5, SERPIND1, SERPINF1, SERPINF2, SERPING1, SERPINH1, SH3BP4, SH3PXD2B, SLC12A4, SLC2A3, SLC39A14, SLC5A9,
SLIT2, SMAD6, SMARCA1, SMO, SOX9, SPINDOC, TEAD2, TEAD3, TENM3, TGFBR3, TJP1, TMEM98, TOB2, TSKU, TSPAN18, TSPAN6, UBFD1, USP22, VANGL2, VGLL4, WWC2, YAP1, ZMYM3, ZNF219, ZNRF3

Set: Midline field defects
